Structure: ABalpaapp
Species: Caenorhabditis elegans
Database: WormBase anatomy annotations
Description: embryonic cell
Identifier: WBbt:0006708
Parent terms: is a embryonic cell

Genes expressed here (7):
- egl-18 (Putative transcription factor egl-18): WBPaper00004833
- elt-6 (Transcription factor elt-6): WBPaper00040986; WBPaper00004833
- hcp-3 (Histone H3-like centromeric protein hcp-3): uncertain, WBPaper00005281
- hlh-2 (Helix-loop-helix protein hlh-2): WBPaper00002826
- nhr-2 (Nuclear hormone receptor family member nhr-2): uncertain, WBPaper00002779
- pes-1 (Forkhead box protein pes-1): WBPaper00001926
- pha-4 (Defective pharyngeal development protein 4): WBPaper00040986; WBPaper00031983

Genes expressed here: WBPaper00040986 (20):
- C25D7.10 (TPT domain-containing protein)
- C50F7.5 (Basic proline-rich protein)
- cdc-5L (Cell division cycle 5-like protein)
- ceh-21 (Homeobox protein ceh-21)
- ceh-41 (Homeobox domain-containing protein)
- dhhc-10 (Palmitoyltransferase)
- die-1 (C2H2-type domain-containing protein)
- dsl-1 (Delta-like protein dsl-1)
- egl-27 (Egg-laying defective protein 27;GATA-type domain-containing protein)
- hlh-3 (Helix-loop-helix protein 3)
- lin-26 (Transcription factor lin-26)
- lsy-27 (Zinc finger protein lsy-27)
- madf-10 (MADF domain-containing protein)
- nhr-49 (NR LBD domain-containing protein;Nuclear hormone receptor family member nhr-49)
- pbrm-1 (Bromo domain-containing protein;HMG box domain-containing protein)
- R144.3 (C2H2-type domain-containing protein)
- ref-2 (Zinc finger transcription factor ref-2)
- saeg-2 (Suppressor of activated egl-4 protein 2)
- sup-37 (C2H2-type domain-containing protein)
- T22C8.3 (C2H2-type domain-containing protein)
